# MEGDEL syndrome ORPHA:352328

Organism: Homo sapiens
Source: Enrichr library Orphanet Augmented 2021
Set type: genes associated with a disease
Resource: http://www.orphadata.org/

Genes (101):
DNAJC24, FBXL4, LIN7C, ICA1L, WDR41, CCDC169, SRSF12, ASB3, HOOK3, ZYG11B, ZBTB8A, ORC4, MIGA1, USP33, PGM2L1, RUFY2, CACUL1, KLHL7, LCLAT1, LRRC57, LCORL, GPATCH2L, FER, RPL23AP82, STXBP4,
NEK1, SAMD8, EIF4E, MTMR9, RAB3B, CCDC148, UGGT2, MINDY2, AFG1L, SERAC1, RSPRY1, ZBTB8B, PCNX4, LNPK, GTF2H5, ZNF225, STAU2, PAFAH1B2, INTU, DNAL1, SCRN3, MRPL42, LRP12, APLF, EVI5,
UBXN2A, ZNF426, DOCK7, HEATR5A, IRAK1BP1, ZNF268, AP002962, SMIM8, TBC1D32, CCDC171, SUGT1, STRN3, TRDMT1, CCDC122, UBE2W, TAOK1, ZNF470, TRIM13, CLN5, KATNAL1, CEP57L1, SYT14, ALG11, SHPRH, TMEM106B,
KPNA5, ZNF271P, POLK, GPR137C, GDAP2, SNX13, MAGI2, FBXL2, YIPF6, EFCAB6, SNAPC3, NAPG, CRPPA, CHM, CCDC90B, ZNF451, TTL, PRDM5, SANBR, ARMH4, SLC35A5, RO60, HACE1, DUSP19, IFT81,
ZNF555
